# histone H3K27 acetyltransferase activity

Organism: Candidozyma auris
Source: Gene Ontology annotations
Aspect: molecular function
Evidence codes: IMP mutant phenotype

Catalysis of the reaction: acetyl-CoA + histone H3 L-lysine (position 27) = CoA + histone H3 N6-acetyl-L-lysine (position 27).

Genes annotated directly (1):
- GCN5 (histone acetyltransferase GCN5): enables, IMP PMID:40394068

Identifier: GO:0044017
Synonyms: histone acetylase activity (H3-K27 specific); histone acetyltransferase activity (H3-K27 specific); histone H3-K27 acetyltransferase activity; histone lysine N-acetyltransferase activity (H3-K27 specific)
Parent terms: is a histone H3 acetyltransferase activity
